aceclidine
Homo sapiens, DSigDB

Evidence: Therapeutic Target Database

Inhibitor (5):
CHRM1, CHRM2, CHRM3, CHRM4, CHRM5
